FadR – Fatty Acids iModulon
Bacillus subtilis 168, iModulonDB, dataset nicolas

Regulator: FadR
Function: Fatty acid degradation
Category: Carbon
Overlap with the known regulon: precision 100%, recall 74%
Method: independent component analysis of an RNA expression compendium
Expression variance explained: 1.45%

Member genes:
- lcfB (BSU_10270): long-chain fatty-acid-CoA ligase [Lipid transport and metabolism]
- fadH (BSU_14060): 2,4-dienoyl-CoA reductase [Lipid transport and metabolism]
- S509 (new_1478837_1478985): intergenic region
- S510 (new_1478987_1479136): 5'UTR of fadG
- fadG (BSU_14071): unknown [Cell wall/membrane/envelope biogenesis]
- ykzU (BSU_14072): unknown
- etfA (BSU_28520): electron transfer flavoprotein (alpha subunit) [Energy production and conversion]
- etfB (BSU_28530): electron transfer flavoprotein (beta subunit) [Energy production and conversion]
- fadB (BSU_28540): 3-hydroxyacyl-CoA dehydratase [Lipid transport and metabolism]
- fadR (BSU_28550): transcriptional repressor [Transcription]
- fadE (BSU_32820): acyl-CoA dehydrogenase [Lipid transport and metabolism]
- fadA (BSU_32830): acetyl-CoA C-acyltransferase [Lipid transport and metabolism]
- fadN (BSU_32840): 3-hydroxyacyl-CoA dehydrogenase (acetoacetyl-CoA) [Lipid transport and metabolism]
- S1443 (new_3813168_3813245_c): intergenic region
- acdA (BSU_37170): acyl-CoA dehydrogenase
- fadF (BSU_37180): unknown [Energy production and conversion]
- S1444 (new_3816500_3816558_c): 5'UTR of fadF
